Organism: Mus musculus
Source: Alliance of Genome Resources curated wild-type expression
Aspect: anatomical structure

Genes expressed here (9):
- Phox2b (paired-like homeobox 2b): (TS21, immunohistochemistry) PMID:21674689
- Uchl1 (ubiquitin carboxy-terminal hydrolase L1): (TS25, immunohistochemistry) PMID:17355878; (TS27, immunohistochemistry) PMID:17355878
- Gfra2 (glial cell line derived neurotrophic factor family receptor alpha 2): (TS27, RNA in situ) PMID:10482239
- Plxna4 (plexin A4): (TS24, RNA in situ) PMID:12591607
- Phox2a (paired-like homeobox 2a): (TS21, knock-in reporter) PMID:10882479; (TS21, immunohistochemistry) PMID:8922421
- Rgs4 (regulator of G-protein signaling 4): (TS21, RNA in situ) PMID:14627646
- Dbh (dopamine beta hydroxylase): (TS21, RNA in situ) PMID:8922421
- Casp3 (caspase 3): (TS25, immunohistochemistry) PMID:17355878; (TS27, immunohistochemistry) PMID:17355878
- Gap43 (growth associated protein 43): (TS20, immunohistochemistry) PMID:12106019; (TS20, RNA in situ) PMID:12106019; 4 more

Structure: submandibular ganglion
Identifier: EMAPA:36276
Parent terms: is a parasympathetic ganglion
